# glycosaminoglycan biosynthetic process (GO:0006024)

Organism: Homo sapiens
Source: miEAA, GO Annotations indirect mature

microRNAs (351):
hsa-let-7b-5p, hsa-miR-1-3p, hsa-miR-100-5p, hsa-miR-106a-3p, hsa-miR-106a-5p, hsa-miR-106b-5p, hsa-miR-10a-5p, hsa-miR-10b-5p, hsa-miR-1206, hsa-miR-122-5p, hsa-miR-1226-3p, hsa-miR-1228-3p, hsa-miR-1233-5p, hsa-miR-1234-3p, hsa-miR-1247-3p, hsa-miR-1251-3p, hsa-miR-1267, hsa-miR-1273h-5p, hsa-miR-128-3p, hsa-miR-1285-3p, hsa-miR-1301-3p, hsa-miR-1304-5p, hsa-miR-1307-3p, hsa-miR-130b-3p, hsa-miR-132-3p,
hsa-miR-134-3p, hsa-miR-1343-5p, hsa-miR-143-5p, hsa-miR-144-5p, hsa-miR-148a-3p, hsa-miR-148b-3p, hsa-miR-149-3p, hsa-miR-149-5p, hsa-miR-150-5p, hsa-miR-152-3p, hsa-miR-155-5p, hsa-miR-1587, hsa-miR-15a-5p, hsa-miR-15b-5p, hsa-miR-16-5p, hsa-miR-17-5p, hsa-miR-1825, hsa-miR-1827, hsa-miR-186-3p, hsa-miR-186-5p, hsa-miR-18a-3p, hsa-miR-18a-5p, hsa-miR-1908-5p, hsa-miR-1910-3p, hsa-miR-192-5p,
hsa-miR-193b-3p, hsa-miR-195-5p, hsa-miR-196a-3p, hsa-miR-1976, hsa-miR-19b-3p, hsa-miR-203a-3p, hsa-miR-204-3p, hsa-miR-20a-5p, hsa-miR-20b-3p, hsa-miR-20b-5p, hsa-miR-21-5p, hsa-miR-2114-5p, hsa-miR-212-3p, hsa-miR-218-5p, hsa-miR-221-5p, hsa-miR-2278, hsa-miR-24-3p, hsa-miR-2467-3p, hsa-miR-25-3p, hsa-miR-26b-5p, hsa-miR-298, hsa-miR-302a-3p, hsa-miR-302b-3p, hsa-miR-302c-3p, hsa-miR-302d-3p,
hsa-miR-302e, hsa-miR-30a-3p, hsa-miR-30a-5p, hsa-miR-30b-3p, hsa-miR-30c-1-3p, hsa-miR-30c-2-3p, hsa-miR-30d-3p, hsa-miR-30e-3p, hsa-miR-3120-5p, hsa-miR-3122, hsa-miR-3133, hsa-miR-3135b, hsa-miR-3147, hsa-miR-3148, hsa-miR-3150a-3p, hsa-miR-3153, hsa-miR-3175, hsa-miR-3182, hsa-miR-3185, hsa-miR-3187-5p, hsa-miR-3190-5p, hsa-miR-3194-3p, hsa-miR-32-5p, hsa-miR-320a-3p, hsa-miR-335-3p,
hsa-miR-335-5p, hsa-miR-339-5p, hsa-miR-342-3p, hsa-miR-34a-5p, hsa-miR-3606-5p, hsa-miR-361-3p, hsa-miR-3612, hsa-miR-3616-5p, hsa-miR-3620-5p, hsa-miR-363-3p, hsa-miR-3652, hsa-miR-3662, hsa-miR-3664-5p, hsa-miR-3665, hsa-miR-367-3p, hsa-miR-367-5p, hsa-miR-3672, hsa-miR-3689a-3p, hsa-miR-3689b-3p, hsa-miR-3689c, hsa-miR-372-3p, hsa-miR-373-3p, hsa-miR-375-3p, hsa-miR-377-5p, hsa-miR-382-5p,
hsa-miR-3913-5p, hsa-miR-3914, hsa-miR-3925-3p, hsa-miR-3926, hsa-miR-3978, hsa-miR-424-5p, hsa-miR-4257, hsa-miR-4259, hsa-miR-4276, hsa-miR-4284, hsa-miR-4290, hsa-miR-4313, hsa-miR-4421, hsa-miR-4423-5p, hsa-miR-4430, hsa-miR-4433a-3p, hsa-miR-4436b-3p, hsa-miR-4438, hsa-miR-4477a, hsa-miR-450a-1-3p, hsa-miR-452-3p, hsa-miR-4522, hsa-miR-4524a-5p, hsa-miR-4524b-5p, hsa-miR-4533,
hsa-miR-4537, hsa-miR-4539, hsa-miR-4632-5p, hsa-miR-4635, hsa-miR-4638-5p, hsa-miR-4640-5p, hsa-miR-4642, hsa-miR-4646-5p, hsa-miR-4648, hsa-miR-4649-3p, hsa-miR-4654, hsa-miR-4659a-3p, hsa-miR-4659b-3p, hsa-miR-4667-5p, hsa-miR-4668-3p, hsa-miR-4668-5p, hsa-miR-4674, hsa-miR-4680-5p, hsa-miR-4683, hsa-miR-4684-3p, hsa-miR-4684-5p, hsa-miR-4685-5p, hsa-miR-4691-3p, hsa-miR-4700-5p, hsa-miR-4704-3p,
hsa-miR-4709-3p, hsa-miR-4709-5p, hsa-miR-4717-3p, hsa-miR-4722-3p, hsa-miR-4722-5p, hsa-miR-4724-5p, hsa-miR-4726-5p, hsa-miR-4728-5p, hsa-miR-4731-5p, hsa-miR-4746-3p, hsa-miR-4747-5p, hsa-miR-4755-3p, hsa-miR-4757-5p, hsa-miR-4766-5p, hsa-miR-4767, hsa-miR-4768-3p, hsa-miR-4769-5p, hsa-miR-4772-3p, hsa-miR-4793-3p, hsa-miR-483-3p, hsa-miR-485-3p, hsa-miR-493-3p, hsa-miR-495-5p, hsa-miR-497-5p, hsa-miR-5003-5p,
hsa-miR-500a-3p, hsa-miR-503-5p, hsa-miR-504-3p, hsa-miR-508-5p, hsa-miR-5089-5p, hsa-miR-510-3p, hsa-miR-512-3p, hsa-miR-513b-5p, hsa-miR-5186, hsa-miR-5189-5p, hsa-miR-5190, hsa-miR-5196-5p, hsa-miR-519d-3p, hsa-miR-520a-3p, hsa-miR-520b-3p, hsa-miR-520c-3p, hsa-miR-520d-3p, hsa-miR-520e-3p, hsa-miR-520g-3p, hsa-miR-520h, hsa-miR-526b-3p, hsa-miR-539-3p, hsa-miR-548a-3p, hsa-miR-548ag, hsa-miR-548ai,
hsa-miR-548aj-5p, hsa-miR-548ao-5p, hsa-miR-548ar-3p, hsa-miR-548ax, hsa-miR-548az-3p, hsa-miR-548ba, hsa-miR-548c-3p, hsa-miR-548e-3p, hsa-miR-548f-3p, hsa-miR-548f-5p, hsa-miR-548g-5p, hsa-miR-548p, hsa-miR-548s, hsa-miR-548x-5p, hsa-miR-5582-3p, hsa-miR-5585-5p, hsa-miR-5588-3p, hsa-miR-5589-5p, hsa-miR-5690, hsa-miR-5691, hsa-miR-5693, hsa-miR-5698, hsa-miR-5699-3p, hsa-miR-570-5p, hsa-miR-573,
hsa-miR-593-3p, hsa-miR-6074, hsa-miR-6075, hsa-miR-6077, hsa-miR-6086, hsa-miR-612, hsa-miR-6124, hsa-miR-6126, hsa-miR-615-3p, hsa-miR-619-5p, hsa-miR-627-3p, hsa-miR-646, hsa-miR-6499-3p, hsa-miR-650, hsa-miR-6501-5p, hsa-miR-6504-3p, hsa-miR-6506-5p, hsa-miR-6508-3p, hsa-miR-651-3p, hsa-miR-6510-3p, hsa-miR-6511a-5p, hsa-miR-6512-3p, hsa-miR-6513-5p, hsa-miR-654-3p, hsa-miR-657,
hsa-miR-661, hsa-miR-663a, hsa-miR-665, hsa-miR-6720-3p, hsa-miR-6720-5p, hsa-miR-6727-3p, hsa-miR-6732-3p, hsa-miR-6733-5p, hsa-miR-6735-5p, hsa-miR-6739-5p, hsa-miR-6744-3p, hsa-miR-6747-3p, hsa-miR-6753-5p, hsa-miR-6763-5p, hsa-miR-6765-5p, hsa-miR-6771-3p, hsa-miR-6778-3p, hsa-miR-6778-5p, hsa-miR-6779-5p, hsa-miR-6780a-3p, hsa-miR-6780a-5p, hsa-miR-6785-5p, hsa-miR-6787-5p, hsa-miR-6788-5p, hsa-miR-6799-5p,
hsa-miR-6801-3p, hsa-miR-6805-3p, hsa-miR-6807-5p, hsa-miR-6808-5p, hsa-miR-6810-3p, hsa-miR-6818-3p, hsa-miR-6821-5p, hsa-miR-6825-5p, hsa-miR-6837-5p, hsa-miR-6838-5p, hsa-miR-6845-3p, hsa-miR-6846-3p, hsa-miR-6849-3p, hsa-miR-6859-3p, hsa-miR-6860, hsa-miR-6864-3p, hsa-miR-6864-5p, hsa-miR-6875-3p, hsa-miR-6878-3p, hsa-miR-6879-5p, hsa-miR-6883-5p, hsa-miR-6885-3p, hsa-miR-6888-3p, hsa-miR-6888-5p, hsa-miR-6893-5p,
hsa-miR-6895-3p, hsa-miR-7106-5p, hsa-miR-7107-5p, hsa-miR-7109-3p, hsa-miR-7114-5p, hsa-miR-7151-3p, hsa-miR-7160-5p, hsa-miR-744-3p, hsa-miR-766-3p, hsa-miR-767-5p, hsa-miR-7703, hsa-miR-7843-5p, hsa-miR-7977, hsa-miR-8073, hsa-miR-8089, hsa-miR-873-3p, hsa-miR-887-5p, hsa-miR-9-5p, hsa-miR-92a-3p, hsa-miR-92b-3p, hsa-miR-93-5p, hsa-miR-939-3p, hsa-miR-939-5p, hsa-miR-940, hsa-miR-941,
hsa-miR-98-5p
